microRNA set: GO0030162 regulation of proteolysis
Species: Homo sapiens
Database: miEAA, miRWalk GO mature

microRNAs (12):
- hsa-miR-1-3p
- hsa-miR-124-3p
- hsa-miR-155-5p
- hsa-miR-16-5p
- hsa-miR-186-5p
- hsa-miR-204-5p
- hsa-miR-21-5p
- hsa-miR-26b-5p
- hsa-miR-30a-5p
- hsa-miR-335-5p
- hsa-miR-34a-5p
- hsa-miR-484
